Organism: Danio rerio
Source: ZFIN single-gene phenotypes, by affected structure or process
Aspect: zebrafish anatomy

Genes whose perturbation gives this phenotype (5):
- chn: (undifferentiated) chn<b146> (AB) ZDB-PUB-961014-987
- ctcf (CCCTC-binding factor (zinc finger protein)): (absent) WT + MO3-ctcf ZDB-PUB-110207-26
- ext2 (exostosin glycosyltransferase 2): (shortened) ext2<to273b/to273b> ZDB-PUB-140513-351; (increased width) ext2<to273b/to273b> ZDB-PUB-140513-351
- gdf3 (growth differentiation factor 3): (absent) gdf3<fb20a/fb20a> ZDB-PUB-180802-10
- tbx1 (T-box transcription factor 1): (aplastic) tbx1<tu285/tu285> ZDB-PUB-001017-2; (aplastic) tbx1<tm208/tm208> ZDB-PUB-001017-2; (absent) tbx1<tu285/tu285> ZDB-PUB-180802-10

Phenotype: levator arcus palatini
Mandibular muscle that inserts along the dorsolateral faces of the hyosymplectics.
Identifier: ZFA:0000384
Synonyms: levators arcus palatini
Parent terms: is a anatomical entity; is a mandibular muscle
